Organism: Homo sapiens
Source: KEA3, STRING library
Content: functional partners from STRING

Associated proteins (1358):
A1BG-AS1, ABCB1, ABL1, ABL2, ABTB1, ACP1, ACTB, ACVR1, ACVR1B, ADA, ADAMDEC1, ADCK2, ADCY10, ADCY3, AGO2, AHSA1, AIRE, AKT1, AKT2, AKT3, ALAS1, ALB, ALK, AMN1, ANAPC1,
ANAPC10, ANAPC11, ANAPC5, ANAPC7, ANK1, ANK2, ANK3, ANKAR, ANKDD1A, ANKDD1B, ANKEF1, ANKIB1, ANKLE1, ANKRD28, ANKRD44, ANKRD53, ANKRD60, ANKRD61, ANKRD65, ANLN, ANP32A, ANXA5, APAF1, APC, APPL1,
AR, ARAF, ARGLU1, ARHGAP11A, ARHGAP12, ARHGAP19, ARHGAP27, ARPP19, ASB6, ASB7, ASB9, ASF1A, ASF1B, ASPM, ASZ1, ATAD2, ATAD5, ATG7, ATM, ATP2A1, ATP2A2, ATP2A3, ATP2C1, ATP2C2, ATP8B1,
ATR, ATRIP, ATRX, AURKA, AURKB, AURKC, AXL, BARD1, BAX, BCL2L1, BCL2L11, BCL2L2, BCL3, BCR, BHLHE41, BIK, BIRC2, BIRC3, BIRC5, BIRC6, BIVM-ERCC5, BLM, BMAL1, BMAL2, BMI1,
BMP15, BMPR1A, BOLA2, BOLA2B, BORA, BRAF, BRCA1, BRCA2, BRD4, BRD8, BRIP1, BRPF3, BRSK1, BRSK2, BRWD1, BRWD3, BTG2, BTG3, BTG4, BTK, BTRC, BUB1, BUB1B, BUB1B-PAK6, BUB3,
CA9, CABLES1, CACUL1, CAMK1, CAMKK1, CAMKK2, CAMKV, CAPS, CAPS2, CAPSL, CASP2, CASP3, CASP4, CASP7, CASP8, CASP9, CCNA1, CCNA2, CCNB1, CCNB2, CCNB3, CCNC, CCND1, CCND2, CCND3,
CCNE1, CCNE2, CCNF, CCNG1, CCNG2, CCNH, CCNI, CCNI2, CCNJL, CCNK, CCNL2, CCNO, CCNP, CCNQ, CCNT2, CCNYL1, CDC14A, CDC14B, CDC16, CDC20, CDC20B, CDC23, CDC25A, CDC25B, CDC25C,
CDC27, CDC34, CDC42, CDC42BPA, CDC42BPB, CDC45, CDC5L, CDC6, CDC7, CDC73, CDCA2, CDCA3, CDCA8, CDH1, CDIPT, CDK1, CDK12, CDK13, CDK14, CDK15, CDK16, CDK17, CDK18, CDK19, CDK2,
CDK20, CDK3, CDK4, CDK5, CDK5R1, CDK6, CDK7, CDK8, CDK9, CDKN1A, CDKN1B, CDKN1C, CDKN2A, CDKN2B, CDKN2C, CDKN2D, CDKN3, CDR1, CDR2, CDT1, CENPA, CENPE, CENPF, CENPI, CENPK,
CENPM, CENPU, CEP152, CEP63, CEP89, CFAP44, CFLAR, CHAF1B, CHCT1, CHD1, CHD1L, CHD3, CHD4, CHD5, CHD6, CHD7, CHD8, CHD9, CHEK1, CHEK2, CHFR, CHKA, CHKB, CHTF18, CIART,
CIT, CKAP5, CKS1B, CKS2, CLIP4, CLK1, CLK3, CLOCK, CLSPN, CNBP, CNPPD1, COA8, COP1, COPB2, COPS5, CPEB1, CPEB4, CRB2, CRK, CRKL, CRLS1, CRY1, CRY2, CSNK1A1, CSNK1D,
CSNK1E, CSNK2A1, CSNK2A2, CSNK2B, CTDP1, CTNNB1, CUL1, CUL2, CUL3, CUL4A, CUL4B, CUL5, CWF19L2, CYCS, CYP19A1, DAAM1, DAPK3, DAZL, DBF4, DBF4B, DCAF1, DCK, DCLK1, DCTN2, DDB1,
DEPTOR, DGCR8, DHFR, DIABLO, DICER1, DIS3, DIS3L, DIS3L2, DLGAP5, DMD, DMRT3, DMTF1, DMWD, DNA2, DNAI4, DNAJC6, DNALI1, DNMT1, DNMT3A, DOCK1, DOK7, DROSHA, DSP, DTL, DUSP1,
DUSP10, DUSP12, DUSP13B, DUSP14, DUSP15, DUSP16, DUSP18, DUSP19, DUSP2, DUSP21, DUSP22, DUSP23, DUSP26, DUSP28, DUSP29, DUSP3, DUSP4, DUSP5, DUSP6, DUSP7, DUSP8, DUSP9, DUT, DYRK1A, DYRK1B,
DYRK2, DYRK3, DYRK4, E2F1, E2F2, E2F3, E2F4, E2F5, E2F6, E2F7, E2F8, ECT2, ECT2L, EEF1E1, EEF1G, EEF2, EFHB, EGF, EGFR, EIF2AK1, EIF2AK4, EIF2S3, EIF4E, EIF4EBP1, ELAVL1,
ELMO2, EME1, EML1, EML2, EML3, EML4, EML5, EML6, ENDOG, ENOPH1, ENSA, EP300, EP400, EP400P1, EPHA2, EPHA3, EPHB2, EPHB4, EPM2A, ERBB2, ERBB3, ERCC1, ERCC2, ERCC5, ERCC6,
ERCC6L, ERCC6L2, ESPL1, ESR1, EXO1, EXOC3, EXOC3L1, EXOC3L2, EXOC3L4, EZH2, FAM114A2, FANCA, FANCD2, FANCG, FANCM, FBXL12, FBXL13, FBXL14, FBXL15, FBXL16, FBXL17, FBXL19, FBXL22, FBXL3, FBXL4,
FBXL5, FBXL6, FBXL7, FBXL9P, FBXO22, FBXO39, FBXO4, FBXO43, FBXO5, FBXO6, FBXO7, FBXW11, FBXW2, FBXW4, FBXW5, FBXW7, FBXW8, FBXW9, FEN1, FER, FES, FGF2, FGFR2, FGFR3, FGR,
FKBP15, FKBP1C, FKBP2, FKBP4, FKBP7, FLI1, FLNA, FLT3, FMN1, FMNL1, FOS, FOSB, FOSL1, FOXA1, FOXA2, FOXA3, FOXC1, FOXC2, FOXD1, FOXD2, FOXD3, FOXD4, FOXD4L1, FOXD4L3, FOXD4L4,
FOXD4L5, FOXD4L6, FOXE1, FOXE3, FOXF1, FOXF2, FOXG1, FOXH1, FOXI1, FOXI2, FOXI3, FOXJ1, FOXJ2, FOXJ3, FOXK1, FOXK2, FOXL1, FOXL2, FOXM1, FOXN1, FOXN2, FOXN3, FOXN4, FOXO1, FOXO3,
FOXO4, FOXO6, FOXQ1, FOXR1, FOXR2, FOXS1, FRY, FRYL, FYN, FZR1, GADD45A, GADD45G, GAK, GALK1, GALK2, GAPDH, GAS2, GAS2L3, GATA3, GDF3, GDF9, GEN1, GINS1, GINS2, GM2A,
GMNN, GNB1L, GPM6B, GPR22, GPSM2, GRB2, GRID2IP, GRTP1, GSK3A, GSK3B, GSTT2B, GTF2B, GTF2H4, GTSE1, H1-0, H1-2, H1-5, H1-8, H2AC18, H2AC20, H2AX, H2AZ1, H2AZ2, H2BC1, H2BC12,
H2BC12L, H2BC21, H2BC26, H2BC5, H3-3A, H3-3B, H3-5, H3-7, H4C1, H4C11, H4C12, H4C13, H4C14, H4C15, H4C16, H4C2, H4C3, H4C4, H4C5, H4C6, H4C8, H4C9, HACE1, HASPIN, HAT1,
HAUS6, HCLS1, HDAC1, HDAC2, HDAC5, HDAC6, HDAC9, HELLS, HELZ2, HIF1A, HINFP, HIP1, HIP1R, HIPK1, HIPK2, HIPK3, HIPK4, HLF, HLTF, HMGA2, HNRNPU, HNRNPUL1, HNRNPUL2, HP1BP3, HPCAL4,
HPGDS, HRAS, HSP90AA1, HSP90AB1, HSP90B1, HSPA4, HUNK, HUS1, IDNK, IFT122, IFT80, IGBP1, IGF1, IGF1R, IGFBP2, IL34, ILK, ILKAP, INCENP, ING4, INO80, INS, INSR, INSRR, IP6K1,
IP6K2, IP6K3, IPMK, IQCB1, IQGAP3, IRAG2, IRAK3, IRAK4, ITPKB, JAK1, JAK2, JAK3, JARID2, JUN, KAT2A, KAT2B, KAT5, KCTD10, KCTD13, KDM2A, KDM2B, KDR, KIDINS220, KIF11, KIF12,
KIF13A, KIF13B, KIF14, KIF15, KIF16B, KIF17, KIF18A, KIF18B, KIF19, KIF1A, KIF1B, KIF1C, KIF20A, KIF20B, KIF21A, KIF21B, KIF22, KIF23, KIF24, KIF25, KIF26A, KIF26B, KIF27, KIF2A, KIF2B,
KIF2C, KIF3A, KIF3B, KIF3C, KIF4A, KIF4B, KIF5A, KIF5B, KIF5C, KIF6, KIF7, KIF9, KIFC1, KIFC2, KIFC3, KIT, KIZ, KLF2, KLF3, KLHL2, KMT5A, KNL1, KNTC1, KPNA2, KRAS,
KSR1, LCK, LCP1, LIG1, LIG3, LIG4, LIN28A, LMNB1, LONRF2, LRIF1, LRRC37B, LRRC4, LRRK1, LRRK2, LSM14A, LSM14B, LYN, LZTS1, MAD2L1, MAD2L2, MAP2K1, MAP2K2, MAP2K5, MAP2K7, MAP3K10,
MAP3K14, MAP3K4, MAP3K9, MAPK1, MAPK10, MAPK11, MAPK12, MAPK13, MAPK14, MAPK15, MAPK3, MAPK4, MAPK6, MAPK7, MAPK8, MAPK9, MAPRE2, MARK3, MARS1, MAST1, MASTL, MCL1, MCM10, MCM2, MCM3,
MCM4, MCM5, MCM6, MCM7, MCM8, MCMBP, MCMDC2, MDC1, MDM2, MDM4, MEIOB, MEIOC, MELK, MERTK, MET, MFSD1, MFSD6, MGMT, MINK1, MKI67, MLH1, MOB1A, MOB1B, MOB2, MOCS3,
MOS, MRE11, MSH2, MSH6, MSI1, MSI2, MST1R, MTAP, MTMR11, MTOR, MUS81, MUSK, MYB, MYBL1, MYBL2, MYC, MYCN, MYF5, MYH10, MYO10, MYO19, MYO1G, MYO5A, MYO5B, MYO5C,
MYO9A, MYO9B, MYOD1, MYT1, NAA20, NAE1, NAMPT, NANOG, NASP, NBN, NCAPD3, NCAPG, NCAPG2, NCAPH, NDC80, NEDD1, NEDD8, NEK2, NEK6, NEK9, NF1, NFIL3, NFKB2, NFKBIA, NGF,
NHEJ1, NIM1K, NINL, NMT1, NONO, NOTCH1, NPAS2, NPAT, NPM1, NR1D1, NR1D2, NRAS, NTRK1, NTRK2, NUCLEOLIN, NUDC, NUDT1, NUDT7, NUDT8, NUF2, NUMB, NUSAP1, NVL, NWD1, NWD2,
ORC1, ORC3, ORC4, ORC5, ORC6, ORMDL1, ORMDL2, ORMDL3, PABPC1, PABPC1L, PABPC3, PABPC4, PAK1, PAK2, PAK3, PAK4, PAK5, PALB2, PARN, PARP1, PARP2, PASK, PATL2, PBK, PCBP1,
PCM1, PCNA, PCNT, PDCD4, PDGFRA, PDGFRB, PDPK1, PDS5B, PER1, PER2, PER3, PFAS, PFN1, PFN2, PFN4, PHC3, PHF21A, PHF21B, PHIP, PI3, PI4KB, PIAS1, PIAS2, PIAS3, PIAS4,
PIDD1, PIF1, PIK3CA, PIK3CB, PIK3CG, PIK3R1, PIM1, PIM2, PIM3, PIN1, PKMYT1, PKN1, PKN2, PKN3, PKNOX1, PLK1, PLK2, PLK3, PLK4, PLK5, PLS1, PLS3, PMAIP1, PNCK, POLA1,
POLA2, POLD1, POLE, POLE2, PORCN, POTEF, POU5F1, PPA2, PPEF1, PPEF2, PPID, PPM1D, PPM1G, PPP1CA, PPP1CB, PPP1CC, PPP1R11, PPP1R12A, PPP1R12B, PPP1R12C, PPP1R2, PPP1R3C, PPP2CA, PPP2CB, PPP2R1A,
PPP2R2A, PPP2R2B, PPP2R2C, PPP2R2D, PPP2R3A, PPP2R5A, PPP2R5B, PPP2R5C, PPP2R5D, PPP2R5E, PPP3CA, PPP3CB, PPP3CC, PPP4C, PPP4R2, PPP5C, PPP5D1P, PPP6C, PRC1, PRIM2, PRKAA1, PRKAA2, PRKCD, PRKCE, PRKCH,
PRKCQ, PRKDC, PRMT5, PRP4K, PSMD1, PSMD2, PSMD7, PSMG2, PTEN, PTGES3, PTK7, PTPA, PTPDC1, PTPRQ, PTTG1, PUM1, PUM2, RABGAP1, RACGAP1, RACK1, RAD1, RAD17, RAD18, RAD21, RAD21L1,
RAD23A, RAD23B, RAD51, RAD51B, RAD51D, RAD52, RAD54B, RAD54L, RAD54L2, RAD9A, RADIL, RAF1, RASGRF1, RASGRP2, RASIP1, RB1, RBBP8, RBL1, RBL2, RBMS1, RBMS2, RBMS3, RBX1, RCC1, REC8,
RECQL, RECQL4, RECQL5, RELA, REV1, RFC1, RFC2, RFC3, RFC4, RFC5, RFXANK, RGCC, RHOA, RHOG, RIF1, RIPK4, RNASE1, RNASEL, RNF111, RNF43, RNF7, RNF8, RNFT1, RNFT2, ROCK1,
ROS1, RPA1, RPA2, RPA3, RPAIN, RPS3A, RPS6KA1, RPS6KB1, RRM1, RRM2, RRM2B, RUVBL1, SAE1, SCCPDH, SEPTIN1, SEPTIN2, SEPTIN4, SEPTIN5, SEPTIN7, SETD2, SF3B3, SFN, SGK1, SGO1, SHPRH,
SIRT1, SKA1, SKA3, SKP1, SKP2, SLC10A4, SLC23A1, SLC23A2, SLC23A3, SLC25A16, SLC2A1, SLC2A10, SLC2A11, SLC2A12, SLC2A13, SLC2A14, SLC2A2, SLC2A3, SLC2A4, SLC2A5, SLC2A6, SLC2A7, SLC2A8, SLC2A9, SLC33A1,
SLC33A2, SLC35A4, SLC35B4, SLC37A1, SLC37A2, SLC37A3, SLC37A4, SLC67A1, SLF1, SLMAP, SLX4, SMAD2, SMAD3, SMAD4, SMARCA1, SMARCA2, SMARCA4, SMARCA5, SMARCAL1, SMC1A, SMC1B, SMC2, SMC3, SMC4, SMC5,
SMC6, SMG1, SMPD2, SMR3B, SMURF1, SNAI1, SOS1, SOS2, SOX17, SOX2, SPC25, SPDYA, SPNS1, SPNS2, SPNS3, SPO11, SPTBN1, SRC, SRCAP, SSBP1, SSH1, SSH2, SSH3, ST8SIA3, STARD9,
STAT3, STIP1, STK11, STK33, STK38, STK38L, STK40, STMN1, STN1, STYX, STYXL1, STYXL2, SUSD3, SYK, SYMPK, TACC2, TAF1, TAF1L, TAF5, TAF5L, TATDN1, TATDN2, TATDN3, TBC1D2, TBC1D2B,
TBC1D30, TBCE, TBK1, TBL1X, TBL1XR1, TBL2, TBP, TBPL1, TEF, TEKT2, TEN1-CDK3, TENT2, TEP1, TERF1, TERT, TET2, TFDP1, TGFB2, TGFBR1, TGFBR2, TICRR, TIMELESS, TIPIN, TIPRL, TJP1,
TJP2, TJP3, TK1, TMEM144, TMEM250, TNFAIP2, TNFRSF10B, TNKS, TNKS2, TNPO1, TNS1, TNS2, TNS3, TNS4, TONSL, TOP1, TOP2A, TOP2B, TOP3A, TOP3B, TOPBP1, TP53, TP53BP1, TP63, TP73,
TPM1, TPM2, TPM3, TPM4, TPTE, TPTE2, TPX2, TRAF3, TRAF7, TRAP1, TRDMT1, TRIB1, TRIB2, TRIB3, TRRAP, TSSK1B, TSSK2, TSSK3, TSSK4, TSSK6, TTC28, TTF1, TTK, TTN, TUBGCP2,
TUBGCP3, TUBGCP6, TXK, TXNL4A, TXNL4B, TXNRD1, TYMS, U2SURP, UBA1, UBA2, UBA3, UBA5, UBA6, UBA7, UBC, UBE2A, UBE2B, UBE2C, UBE2D1, UBE2D2, UBE2D3, UBE2D4, UBE2E1, UBE2E2, UBE2E3,
UBE2F, UBE2G1, UBE2I, UBE2J1, UBE2K, UBE2L3, UBE2L6, UBE2M, UBE2N, UBE2O, UBE2R2, UBE2S, UBE2T, UBE2U, UBE2W, UBE2Z, UBE3A, UCN, UHMK1, UNG, UPK2, USP1, USP13, USP15, USP17L2,
USP2, USP28, USP37, USP44, USP47, USP5, USP50, USP7, UTRN, VARS1, VEGFA, VRK1, WDFY1, WDFY2, WDHD1, WDR17, WDR18, WDR20, WDR33, WDR37, WDR38, WDR59, WDR77, WDR97, WDTC1,
WEE2, WRN, XIAP, XPA, XPO1, XPO5, XRCC1, XRCC3, XRCC4, XRCC5, XRCC6, YEATS4, YES1, YTHDC2, YWHAB, YWHAE, YWHAG, YWHAH, YWHAQ, YWHAZ, ZAR1, ZAR1L, ZFP36, ZFP36L1, ZFP36L2,
ZNF121, ZNF146, ZNF436, ZNF44, ZNF501, ZNF569, ZNF629, ZRANB3

Kinase: WEE1 (WEE1 G2 checkpoint kinase)
